Set: Decreased Circulating Calcium Level MP:0000195
Species: Mus musculus
Database: Enrichr library MGI Mammalian Phenotype Level 4 2024
Set type: genes associated with a phenotype
Resource: http://www.informatics.jax.org/

Genes (148):
Tcea2, S100a16, Tldc2, Pygm, U2af2, GULOP, Tcirg1, Il6st, Papola, Rbmx, Pdgfrl, Clk1, Zscan10, Il2ra, Ppp3ca, Ermp1, Frmd4a, Dnajc2, Rint1, C16ORF89, Tial1, Gna11, Acbd5, Snx10, Bcl7c,
Alb, Baiap2, Pkp4, Sag, Abcc5, Fam20c, Neil2, Slc38a10, Vdr, Man2a1, Pth, Scgb1a1, Pcsk5, Lrrc8c, Cpeb4, Akap9, Agpat1, Gpr63, Chaf1b, Fbxo11, Scoc, Fbxo10, Phex, Arl5c, Rgl3,
Klf12, Eps8l2, Itgb3, Stim1, Cyb561, Casr, Tnfrsf1a, Fam222a, Cdh23, Rin3, Nedd1, Col17a1, Abhd8, Rgp1, Gnas, Etv6, Atp2b1, Six1, Ubp1, Dmp1, Sik3, Hlcs, Mynn, Rwdd2a, Tmco6,
Med11, Tfap2b, Ndrg3, Prom2, Specc1l, Rreb1, Lmnb1, Acy3, Cnih2, Tgif2, Tex2, Mmaa, Krt7, Plvap, Cpap, Rnf180, Rras, Abcb4, Bhlhe40, Gcm2, Adgrl3, Tctn3, Mgat2, Tnfsf11, Cenpo,
Cyp27b1, Ensa, Cd200, Zzef1, Prpf6, Jakmip2, Eif4e3, Art1, Ctso, Dpf3, Rpia, Wbp1l, Tmem100, Ctsa, Chd7, Wwox, Vkorc1l1, Sidt2, Adipor1, Pld4, Rogdi, Neurod2, Deup1, Kctd9, Shank3,
Cdh18, Slc34a2, C2cd2, Dbn1, Cracdl, Fryl, Kctd5, Oaz2, Pold4, Tex261, Trpv5, Col16a1, Pitpnm1, Hspb1, Cldn4, Mmp15, Gopc, Gpcpd1, Zfyve26, Dpp8, Celf4, Mrps25, Tmem254
